# organelle

Organism: Danio rerio
Source: Gene Ontology annotations
Aspect: cellular component
Further genes annotated only to more specific terms: 7691
Evidence codes: IEA electronic annotation

Organized structure of distinctive morphology and function. Includes the nucleus, mitochondria, plastids, vacuoles, vesicles, ribosomes and the cytoskeleton, and prokaryotic structures such as anammoxosomes and pirellulosomes. Excludes the plasma membrane.

Genes annotated directly: located in, IEA (55):
- ank3a (ankyrin 3a)
- ank3b (ankyrin 3b)
- bsna (bassoon presynaptic cytomatrix protein a)
- bsnb (bassoon (presynaptic cytomatrix protein) b)
- cacng2b (calcium voltage-gated channel auxiliary subunit gamma 2b)
- cacng3b (calcium voltage-gated channel auxiliary subunit gamma 3b)
- camk2a (calcium/calmodulin dependent protein kinase II alpha)
- camk2b1 (calcium/calmodulin dependent protein kinase II beta 1)
- camk2b2 (calcium/calmodulin dependent protein kinase II beta 2)
- camk2d1 (calcium/calmodulin dependent protein kinase II delta 1)
- camk2d2 (calcium/calmodulin dependent protein kinase II delta 2)
- camk2g1 (calcium/calmodulin dependent protein kinase II gamma 1)
- camk2g2 (calcium/calmodulin dependent protein kinase II gamma 2)
- ctnnd2a (catenin delta 2a)
- ctnnd2b (catenin delta 2b)
- cyld (CYLD lysine 63 deubiquitinase)
- dcdc2b (doublecortin domain containing 2B)
- dgcr8 (DGCR8 microprocessor complex subunit)
- dnhd1 (dynein heavy chain domain 1)
- drc8 (dynein regulatory complex subunit 8)
- erbb4a (erb-b2 receptor tyrosine kinase 4a)
- erbb4b (erb-b2 receptor tyrosine kinase 4b)
- fbxo45 (F-box protein 45)
- grin2ca (glutamate receptor, ionotropic, N-methyl D-aspartate 2Ca)
- grin2cb (glutamate ionotropic receptor NMDA type subunit 2C b)
- grin2da (glutamate ionotropic receptor NMDA type subunit 2D a)
- grin2db (glutamate ionotropic receptor NMDA type subunit 2D b)
- grin3a (glutamate ionotropic receptor NMDA type subunit 3A)
- inpp4aa (inositol polyphosphate-4-phosphatase type I Aa)
- inpp4ab (inositol polyphosphate-4-phosphatase type I Ab)
- lrp1aa (low density lipoprotein receptor-related protein 1Aa)
- lrp1ab (low density lipoprotein receptor-related protein 1Ab)
- lrp1ba (low density lipoprotein receptor-related protein 1Ba)
- lrp1bb (low density lipoprotein receptor-related protein 1Bb)
- lrp2a (low density lipoprotein receptor-related protein 2a)
- mpp2b (MAGUK p55 scaffold protein 2b)
- osbpl3a (oxysterol binding protein-like 3a)
- osbpl3b (oxysterol binding protein-like 3b)
- osbpl5 (oxysterol binding protein-like 5)
- osbpl6 (oxysterol binding protein-like 6)
- osbpl7 (oxysterol binding protein-like 7)
- osbpl8 (oxysterol binding protein-like 8)
- pals2a (protein associated with LIN7 2, MAGUK p55 family member a)
- pals2b (protein associated with LIN7 2, MAGUK p55 family member b)
- pcloa (piccolo presynaptic cytomatrix protein a)
- pclob (piccolo presynaptic cytomatrix protein b)
- pitpnc1a (phosphatidylinositol transfer protein cytoplasmic 1a)
- pkp4 (plakophilin 4)
- si:ch73-383l1.1 (si:ch73-383l1.1)
- sptbn5 (spectrin, beta, non-erythrocytic 5)
- syncripl (synaptotagmin binding, cytoplasmic RNA interacting protein, like)
- synpo2a (synaptopodin 2a)
- synpo2b (synaptopodin 2b)
- synpo2la (synaptopodin 2-like a)
- synpo2lb (synaptopodin 2-like b)

Identifier: GO:0043226
Parent terms: is a cellular anatomical structure
Child terms with annotated genes: organellar ribosome (34); membrane-bounded organelle (6857); membraneless organelle (2203); intracellular organelle (7505); extracellular organelle (11); organelle lumen (969); organelle membrane contact site (20); kinocilium (5); postsynaptic specialization (153)
